Disease: Oligodendroglioma
Species: Homo sapiens
Database: Comparative Toxicogenomics Database
Identifier: MESH:D009837

Marker or mechanism genes (7):
- IDH1 (isocitrate dehydrogenase (NADP(+)) 1): PMID 20160062
- DTX1 (deltex E3 ubiquitin ligase 1): PMID 21127729
- HEY1 (hes related family bHLH transcription factor with YRPW motif 1): PMID 21127729
- GDNF (glial cell derived neurotrophic factor): PMID 19138852
- IDH2 (isocitrate dehydrogenase (NADP(+)) 2): PMID 20160062
- GFOD3P (Gfo/Idh/MocA-like oxidoreductase domain containing 3, pseudogene): PMID 20477830
- HES1 (hes family bHLH transcription factor 1): PMID 21127729
